# Horsepox virus HSPV197 (Hypothetical protein)

Organism: Homo sapiens
Source: Enrichr library Virus-Host PPI P-HIPSTer 2020
Set type: human proteins that interact, or are predicted to interact, with a virus or viral protein
Resource: http://phipster.org/

Genes (232):
ABTB1, ABTB2, ABTB3, ACTN1, ADRB2, APP, ARHGEF4, ARRB2, ATM, ATRN, ATRNL1, BACH1, BACH2, BAG3, BCL6, BCL6B, BRCA1, BTBD1, BTBD16, BTBD17, BTBD18, BTBD19, BTBD2, BTBD3, BTBD6,
BTBD7, BTBD8, BTBD9, CCIN, CD8A, CREBBP, CSNK2A1, CTNNB1, CUL1, DIAPH1, DTX3, EGFR, ENC1, EP300, EZR, FASLG, FBXO42, FBXO6, FN1, GAN, GMCL1, GMCL2, GRB2, GZF1, H2BC21,
HCFC1, HCFC2, HGS, HIC1, HIC2, HSPA4, HSPA5, HSPA8, IBTK, ISG15, ITGA4, IVNS1ABP, KBTBD11, KBTBD12, KBTBD13, KBTBD2, KBTBD3, KBTBD4, KBTBD6, KBTBD7, KBTBD8, KCNA3, KCNC1, KCNC4, KCND1,
KCNG4, KCNRG, KCNS3, KCTD1, KCTD10, KCTD12, KCTD13, KCTD14, KCTD16, KCTD21, KCTD3, KCTD4, KCTD6, KCTD8, KEAP1, KLHDC1, KLHDC10, KLHDC2, KLHDC3, KLHDC4, KLHDC8A, KLHDC8B, KLHL1, KLHL10, KLHL11,
KLHL12, KLHL13, KLHL14, KLHL15, KLHL17, KLHL18, KLHL2, KLHL20, KLHL21, KLHL22, KLHL23, KLHL24, KLHL25, KLHL26, KLHL27, KLHL28, KLHL29, KLHL3, KLHL30, KLHL31, KLHL32, KLHL33, KLHL34, KLHL35, KLHL36,
KLHL38, KLHL4, KLHL40, KLHL41, KLHL42, KLHL5, KLHL6, KLHL7, KLHL8, KLHL9, LCMT2, LGALS3BP, LZTR1, MEGF8, MKLN1, MSN, MYNN, NACC1, NACC2, NCOR1, NEDD8, NPM1, PATZ1, PFAS, PRKAA1,
RABEPK, RAD23B, RB1, RBL1, RBL2, RCBTB1, RCBTB2, RHOBTB1, RHOBTB2, RHOBTB3, SANBR, SFN, SHKBP1, SKP1, SLX4, SOCS2, SOX2, SPOP, SPOPL, SQSTM1, SRC, SRPK2, STAT1, STAT3, SUMO1,
SUMO2, TARS1, TBP, TNFAIP1, UBC, UBD, VARS1, VCAM1, VHL, VHLL, YWHAB, YWHAE, YWHAG, YWHAH, YWHAQ, YWHAZ, ZBTB1, ZBTB10, ZBTB11, ZBTB12, ZBTB14, ZBTB16, ZBTB17, ZBTB18, ZBTB2,
ZBTB20, ZBTB21, ZBTB22, ZBTB24, ZBTB25, ZBTB26, ZBTB3, ZBTB33, ZBTB34, ZBTB35, ZBTB37, ZBTB38, ZBTB39, ZBTB4, ZBTB40, ZBTB41, ZBTB42, ZBTB43, ZBTB44, ZBTB45, ZBTB46, ZBTB47, ZBTB48, ZBTB49, ZBTB5,
ZBTB6, ZBTB7A, ZBTB7B, ZBTB7C, ZBTB8A, ZBTB8B, ZBTB9
